Absent Connection Between Subcutaneous Lymph Vessels And Lymph Sac MP:0013970
Mus musculus, Enrichr library MGI Mammalian Phenotype Level 4 2024

Set type: genes associated with a phenotype
Resource: http://www.informatics.jax.org/

Genes (10):
Atg16l1, Brd2, Crim1, MORC2, Pdzk1, Psph, Rpgrip1l, Sh3pxd2a, Tent5c, Tulp4
